# mmu-miR-3078-5p

Organism: Mus musculus
Source: DIANA-TarBase v9

Targets supported by HITS-CLIP (5):
- H3c10 (H3 clustered histone 10)
- Ubr5 (ubiquitin protein ligase E3 component n-recognin 5)
- Atg7 (autophagy related 7)
- Ube2d3 (ubiquitin-conjugating enzyme E2D 3)
- H4c14 (H4 clustered histone 14)
